Organism: Rattus norvegicus
Source: Gene Ontology annotations
Aspect: biological process
Evidence codes: IBA biological aspect of ancestor; IEA electronic annotation; IMP mutant phenotype; ISO sequence orthology

Genes annotated directly (2):
- Slc15a4 (solute carrier family 15 member 4): involved in, IMP PMID:9092568; IBA
- Slc38a3 (solute carrier family 38, member 3): acts upstream of or within, ISO | involved in, IBA; IEA; ISO

GO term: histidine transport
The directed movement of histidine, 2-amino-3-(1H-imidazol-4-yl)propanoic acid, into, out of or within a cell, or between cells, by means of some agent such as a transporter or pore.
Identifier: GO:0015817
Parent terms: is a basic amino acid transport
